Organism: Homo sapiens
Source: GenCC gene-disease validity submissions

Genes (1):
- OXR1 (oxidation resistance 1): supportive (autosomal recessive, Orphanet) PMID:31785787

Disease: cerebellar hypoplasia-tapetoretinal degeneration syndrome
Identifier: MONDO:0016392
